Gene list: PC(dm18:1(9Z)/dm16:0)
Species: Homo sapiens
Database: Harmonizome dataset HMDB Metabolites of Enzymes
Link: http://www.hmdb.ca/metabolites/HMDB11331
Set type: metabolite
Association: protein-metabolite associations by manual literature curation
Measurement: association by literature curation

Genes (44):
- ATP10A (ATPase phospholipid transporting 10A (putative))
- ATP10B (ATPase phospholipid transporting 10B (putative))
- ATP10D (ATPase phospholipid transporting 10D (putative))
- ATP11A (ATPase phospholipid transporting 11A)
- ATP11B (ATPase phospholipid transporting 11B (putative))
- ATP11C (ATPase phospholipid transporting 11C (ATP11C blood group))
- ATP8A1 (ATPase phospholipid transporting 8A1)
- ATP8A2 (ATPase phospholipid transporting 8A2)
- ATP8B1 (ATPase phospholipid transporting 8B1)
- ATP8B2 (ATPase phospholipid transporting 8B2)
- ATP8B3 (ATPase phospholipid transporting 8B3)
- ATP8B4 (ATPase phospholipid transporting 8B4 (putative))
- ATP9A (ATPase phospholipid transporting 9A)
- CEPT1 (choline/ethanolamine phosphotransferase 1)
- CHPT1 (choline phosphotransferase 1)
- LCAT (lecithin-cholesterol acyltransferase)
- LPCAT1 (lysophosphatidylcholine acyltransferase 1)
- LPCAT2 (lysophosphatidylcholine acyltransferase 2)
- LPCAT3 (lysophosphatidylcholine acyltransferase 3)
- LRAT (lecithin retinol acyltransferase)
- PCTP (phosphatidylcholine transfer protein)
- PLA2G10 (phospholipase A2 group X)
- PLA2G12A (phospholipase A2 group XIIA)
- PLA2G1B (phospholipase A2 group IB)
- PLA2G2A (phospholipase A2 group IIA)
- PLA2G2C (phospholipase A2 group IIC)
- PLA2G2D (phospholipase A2 group IID)
- PLA2G2E (phospholipase A2 group IIE)
- PLA2G2F (phospholipase A2 group IIF)
- PLA2G3 (phospholipase A2 group III)
- PLA2G4A (phospholipase A2 group IVA)
- PLA2G5 (phospholipase A2 group V)
- PLD1 (phospholipase D1)
- PLD2 (phospholipase D2)
- PLD3 (phospholipase D family member 3)
- PLD4 (phospholipase D family member 4)
- PLSCR1 (phospholipid scramblase 1)
- PLSCR2 (phospholipid scramblase 2)
- PLSCR3 (phospholipid scramblase 3)
- PLSCR4 (phospholipid scramblase 4)
- PLSCR5 (phospholipid scramblase family member 5)
- PLTP (phospholipid transfer protein)
- SGMS1 (sphingomyelin synthase 1)
- SGMS2 (sphingomyelin synthase 2)
